# OSR1 (odd-skipped related transcription factor 1)

Organism: Homo sapiens
Source: ChEA3 tissue library, muscle
Content: genes co-expressed with the factor in samples of this tissue

Co-expressed genes (300):
CD248, NBL1, SEMA3B, PODN, SOD3, CBLN3, EML3, SCARA3, ROM1, SERPING1, OSR2, METRNL, FAIM2, IGFBP6, TMEM119, MXRA8, C1R, CPZ, OAF, FBLN2, MRGPRF, GRK5, ADM, EVA1B, CLU,
PCOLCE, MUC1, IGFBP4, NFATC4, XPNPEP2, ADAM33, G6PD, LRRN4CL, ADGRD1, AC234582.1, TSPAN4, PALM, SNX33, RARG, IDUA, NAGLU, PLPP3, ATP8B2, TWIST2, GRN, TIMP2, SSH3, CD81, GJC2, RECK,
C1S, PLEKHO2, RAB3IL1, ELANE, GPNMB, MMP2, SGSH, CTSA, PCDHGA12, CTSK, PIANP, CPA6, TTC7A, NUMBL, CLCA2, MAP3K12, FGFR1, MAN2B1, VASN, SLC1A5, KCNS2, CEMIP, STAT6, LLNLR-271C9.1, NKX6-1,
EPS8L2, LGALS3, TMEM240, CDIPT, CALHM2, OLFML1, HPS1, JDP2, TNFRSF1A, ADCY3, SCPEP1, B3GNT9, CDC42EP2, PEPD, SMPD1, C9orf50, COL6A2, MMP17, FAM167B, CLIP3, MDGA1, PTGIS, MAPK3, NAALADL1, C1RL,
ABCC1, BMP4, PLXNB1, MAPK7, EFEMP2, SLC67A1-AS, EMILIN1, GJD3, RARRES1, CYB5R3, ARL4C, RP5-1024G6.9, CORO1B, RPS6KA2, NTN1, TRIP6, A4GALT, PRRT1, FCGRT, HDAC7, SBSN, VAT1, OR1H1P, CRTAP, SDF4,
NADK, CAMK2N1, MYO1D, ARHGAP20, ACKR4, TCF21, FAM20A, ANKRD53, PPP1R1B, PAMR1, CLDN23, RAB13, LTBP4, MGAT1, MTMR9LP, VSIR, TRIOBP, GSDMD, LY6E, KLF4, NUDT18, PRELID3A, IER5L, APBB1IP, ETHE1,
KDSR, MROH6, MAN2B2, RP11-18O15.1, AADACL4, ZFYVE21, LRP10, RNH1, ZFP36L2, RHBDF1, CSF1, SORBS3, TWSG1, GLIS2, CREB3L1, RNF24, EHD2, OR7E102P, ADH5, ARAP1, FOXF2, IGFLR1, HEXB, PPM1M, SLC2A10,
RDH10, CCDC80, EHBP1, CYBC1, ABHD15, TRADD, FTH1, SELENOM, GLMP, PRNP, CACNB3, PIP5K1C, PGLS, IRX2-DT, IL1R1, NR2F1, ARSA, LTBR, LAMP1, SLIT3, ZDHHC1, RSPO1, NPM2, AMDHD2, MICALL2,
PGM5P4, PPP1R12C, CDC42EP5, CEMP1, CDC42EP4, CYBRD1, RRAS, APPL2, PCED1A, PYCARD, NLGN2, GNL1, CXCL12, FMOD, PCDHGC3, CPT1C, GDF10, PRSS12, SHC3, CTSO, S1PR2, SCAMP4, RAB34, THSD4, AVPI1,
NFE2L2, SPON2, LPAR1, LDOC1, TMEM115, CD151, HRH1, STXBP1, MARVELD1, STEAP1, SNX9, GBA1, ST6GALNAC6, MGAT4B, COL6A1, CYP24A1, C17orf58, FKBP8, SLC10A3, SOCS1, OSBPL5, RP11-579D7.8, MFAP4, NPR2, CD99,
TRAF7, MXD4, NIPAL2, SH3PXD2B, MAPK10, TPP1, ARMH1, GPR137, PIK3R2, PRRX2, SLC45A1, CCDC85B, SHISA5, QSOX1, SLC39A13, MEDAG, EPHB6, CNOT12, LRRC43, C20orf141, GPR176, FEZ1, PLAC9, DMKN, ROR2,
ORAI3, MEIS3P1, TREX2, ADGRA2, PLBD2, ABR, C14orf132, LAMA4, AKAP12, TMEM198B, LYNX1, MEIS3, KANK2, AK8, CERCAM, MED29, KCNIP3, ATF5, CAVIN3, ECM1, GOLPH3, FAM174C, DAP, FBLN5, SLC38A10
